# mitochondrial crista

Organism: Saccharomyces cerevisiae S288C
Source: Gene Ontology annotations
Aspect: cellular component
Evidence codes: IDA direct assay

Any of the inward folds of the mitochondrial inner membrane. Their number, extent, and shape differ in mitochondria from different tissues and organisms. They appear to be devices for increasing the surface area of the mitochondrial inner membrane, where the enzymes of electron transport and oxidative phosphorylation are found. Their shape can vary with the respiratory state of the mitochondria.

Genes annotated directly (4):
- QCR2 (ubiquinol--cytochrome-c reductase subunit 2): located in, IDA PMID:19019989
- MIC60 (Mic60p): located in, IDA PMID:19528297
- MGM1 (dynamin-related GTPase MGM1): located in, IDA PMID:19505460
- OXA1 (membrane insertase OXA1): located in, IDA PMID:22513091

Identifier: GO:0030061
Synonyms: mitochondrial cristae
Parent terms: is a cellular anatomical structure; part of mitochondrial inner membrane
